# glycogen storage disease Ic

Organism: Xenopus laevis
Source: Alliance of Genome Resources disease annotations
Evidence codes: IEA electronic annotation

A glycogen storage disease I that has material basis in homozygous or compound heterozygous mutation in the G6PT1 gene (SLC37A4), which encodes glucose-6-phosphate translocase, on chromosome 11q23. G6PT1 is also the site of the defect in glycogen storage disease Ib.

Associated genes (2):
- slc37a4.S (solute carrier family 37 member 4 S homeolog): implicated via orthology, IEA based on SLC37A4 (Hsa)
- slc37a4.L (solute carrier family 37 member 4 L homeolog): implicated via orthology, IEA based on SLC37A4 (Hsa)

Identifier: DOID:0081331
Synonyms: GSD1C; GSD IC
Parent terms: is a autosomal recessive disease; is a glycogen storage disease I
